Gene list: notch
Species: Homo sapiens
Database: Harmonizome dataset GeneRIF Biological Term Annotations
Set type: biological term
Association: gene-biological term associations from literature-supported statements describing functions of genes
Measurement: association by literature curation

Genes (235):
NEURL1, SIRT1, FGF10, MIR1915, NCSTN, MIB1, FBXW7, CD3D, EIF3F, CC2D1B, MAML1, MSI1, VIM, CEBPB, NFX1, ITGB1, MIR200C, EPHB4, SDC2, EPHB2, FUT1, DLL4, ITGA2, CHAC1, MITF,
SEPTIN4, RLN1, CC2D1A, ID4, POGLUT1, TMEM8B, FOXJ1, APP, COL1A1, APH1A, EBF1, BATF, CRTC1, ITGA9, SIM2, AAK1, MAML2, ATXN1, LNX1, LFNG, TNFSF11, TGFBR2, PTCH1, MIR199B, CTBP1,
ITGA6, TCF7L2, CTNNB1, HES5, CDH2, BCL2L1, EFEMP1, MIB2, MIR31, MYC, IFNG, WNT3A, WNT2B, IRF6, NKAP, ESR1, TP53, MUC16, RUNX3, MGP, NR2F2, HBEGF, DLK1, RBBP8, YY1,
CHSY1, ADAM17, POFUT1, SHH, RBPJ, TRB, HS6ST2, HEY2, MCL1, MEF2C, RB1, PIK3CA, FOXA1, THBS2, TP63, IL6, EGFR, TNF, LEP, NODAL, PCGF2, IHH, PROX1, GIMAP5, JUN,
BACE1, CCND1, S100A4, SPARC, ADAM10, CHUK, CHI3L1, TGFB1, CDX2, IL1B, DDX5, PTEN, ID1, JAK3, MFAP5, MET, KAT8, CCN3, NFKB1, RUNX1, COL1A2, CLN3, PSEN2, ID2, DSG4,
ERBB2, IKZF1, OCIAD2, NOTCH1, WNT10B, TRIB3, PROM1, PSEN1, POU3F2, RHOA, ARB2A, ADAM12, CRTC2, WNT1, MIR326, SNAI1, MAP2, NOTCH2, ZEB1, FOXP3, VEGFA, DHH, MIR34A, TUBB2A, IDE,
USP12, IKBKB, CD46, MUC5AC, ELOC, MIR449A, DLL3, MAML3, AR, MIR210, RBPJL, AKT1, SBNO1, PLAUR, FLT4, SNAI2, PTF1A, DLL1, SPEN, NUMB, MIR33A, ASB2, IL15, SEL1L, HEY1,
JAG2, SPTAN1, EP300, PVALB, SDCBP, ASCL1, TEK, ATXN1L, ITCH, JAG1, MSX2, NOTCH3, STAT3, HIF1A, ANGPT1, BIRC5, GATA3, IL33, PLAU, RECK, HIF1AN, FOLR1, CNN2, CNTN1, NOX4,
KLF4, MAGI1, MTOR, PDGFA, HES1, TAF6, GPER1, BMP4, RER1, NOTCH4, GLI1, GREM1, BHLHE41, DTX1, CD3G, KLHL6, SYNJ2BP, TRA, MIR181A2, HEYL, MMP1, NOS3, MIR1909, FUT4, PIK3CG,
PDGFRB, DMXL2, BMP2, IL3RA, TAL1, DYRK1A, CDKN2A, PTHLH, LRP1, APC
